Organism: Mus musculus
Source: miEAA, GO Annotations indirect mature

microRNAs (65):
- mmu-miR-292a-5p
- mmu-miR-9-5p
- mmu-miR-129-1-3p
- mmu-miR-129-2-3p
- mmu-miR-1933-3p
- mmu-miR-3089-5p
- mmu-miR-509-5p
- mmu-miR-290a-5p
- mmu-miR-339-5p
- mmu-miR-706
- mmu-miR-124-3p
- mmu-miR-568
- mmu-miR-3085-3p
- mmu-miR-181a-5p
- mmu-miR-467f
- mmu-miR-669c-5p
- mmu-miR-466m-3p
- mmu-miR-297a-5p
- mmu-miR-3078-5p
- mmu-miR-1195
- mmu-miR-31-5p
- mmu-miR-3082-5p
- mmu-miR-3060-3p
- mmu-miR-340-5p
- mmu-miR-15a-5p
- mmu-miR-362-3p
- mmu-miR-3097-3p
- mmu-miR-466o-3p
- mmu-miR-129-5p
- mmu-miR-26a-5p
- mmu-miR-466i-3p
- mmu-miR-10a-5p
- mmu-miR-19b-3p
- mmu-miR-30e-5p
- mmu-miR-683
- mmu-miR-880-3p
- mmu-miR-10b-5p
- mmu-miR-466i-5p
- mmu-miR-1192
- mmu-miR-532-3p
- mmu-miR-329-3p
- mmu-miR-1264-3p
- mmu-miR-466d-5p
- mmu-miR-3064-5p
- mmu-miR-380-3p
- mmu-miR-495-3p
- mmu-miR-17-5p
- mmu-miR-717
- mmu-miR-466k
- mmu-miR-34b-5p
- mmu-miR-370-3p
- mmu-miR-5135
- mmu-miR-425-5p
- mmu-miR-5127
- mmu-miR-223-3p
- mmu-miR-466f-3p
- mmu-miR-546
- mmu-miR-669o-5p
- mmu-miR-150-5p
- mmu-miR-24-3p
- mmu-miR-466l-5p
- mmu-miR-494-3p
- mmu-miR-7b-5p
- mmu-miR-665-3p
- mmu-miR-190a-5p

microRNA set: Cul3-RING ubiquitin ligase complex (GO:0031463)
